# PMC2842492__F2

Organism: Homo sapiens
Source: Harmonizome dataset PFOCR Pathway Figure Associations 2024
Set type: pathway
Association: protein-pathway associations extracted from figures in published literature
Measurement: association by literature curation

Transcripts regulating the mammalian cell cycle are up-regulated in the proliferative-phase endometrial epithelium (Pathway Figure Optical Character Recognition, )

Genes (21):
- APC (APC regulator of Wnt signaling pathway)
- ATM (ATM serine/threonine kinase)
- ATR (ATR checkpoint kinase)
- BUB1 (BUB1 mitotic checkpoint serine/threonine kinase)
- BUB3 (BUB3 mitotic checkpoint protein)
- CDC20 (cell division cycle 20)
- CDC25A (cell division cycle 25A)
- CDC7 (cell division cycle 7)
- CDK1 (cyclin dependent kinase 1)
- CDK2 (cyclin dependent kinase 2)
- CDK4 (cyclin dependent kinase 4)
- CDK6 (cyclin dependent kinase 6)
- MDM2 (MDM2 proto-oncogene)
- MPST (mercaptopyruvate sulfurtransferase)
- MYT1 (myelin transcription factor 1)
- ORC2 (origin recognition complex subunit 2)
- ORC3 (origin recognition complex subunit 3)
- PCNA (proliferating cell nuclear antigen)
- SKP2 (S-phase kinase associated protein 2)
- SMAD3 (SMAD family member 3)
- SMAD4 (SMAD family member 4)

Study: PMC2842492
Link: https://pfocr.wikipathways.org/figures/PMC2842492__F2.html
